Cell type: Olfactory sensory neuron, Brain
Species: Mus musculus
Database: CellMarker 2.0
Cell Ontology: CL:0000207
Papers: Transcriptome Analysis of Murine Olfactory Sensory Neurons during Development Using Single Cell RNA-Seq. Chemical senses 2016 (PMID 26839357)
Tissue: Brain
Condition: normal

Marker genes (9):
- Adcy3 (adenylate cyclase 3): single-cell sequencing (PMID 26839357)
- Ano2 (anoctamin 2): single-cell sequencing (PMID 26839357)
- Cnga2 (cyclic nucleotide gated channel alpha 2): single-cell sequencing (PMID 26839357)
- Cnga4 (cyclic nucleotide gated channel alpha 4): single-cell sequencing (PMID 26839357)
- Cngb1 (cyclic nucleotide gated channel beta 1): single-cell sequencing (PMID 26839357)
- Gnal (guanine nucleotide binding protein, alpha stimulating, olfactory type): single-cell sequencing (PMID 26839357)
- Ncam1 (neural cell adhesion molecule 1): single-cell sequencing (PMID 26839357)
- Neurog1 (neurogenin 1): single-cell sequencing (PMID 26839357)
- Omp (olfactory marker protein): single-cell sequencing (PMID 26839357)
